GO term: bicarbonate transmembrane transporter activity
Species: Dictyostelium discoideum
Database: Gene Ontology annotations
Description: Enables the transfer of bicarbonate from one side of a membrane to the other. Bicarbonate is the hydrogencarbonate ion, HCO3-.
Identifier: GO:0015106
Synonyms: hydrogencarbonate transmembrane transporter activity
Parent terms: is a transmembrane transporter activity
Aspect: molecular function
Evidence codes: IBA biological aspect of ancestor

Genes annotated directly (1):
- DDB_G0270422 (hypothetical protein): enables, IBA
